Gene set: Antigen Processing and Presentation of Endogenous Peptide Antigen (GO:0002483)
Species: Homo sapiens
Database: Enrichr library GO Biological Process 2026
Set type: genes annotated to a Gene Ontology biological process
Resource: http://www.geneontology.org/

Genes (22):
- AZGP1 (alpha-2-glycoprotein 1, zinc-binding)
- B2M (beta-2-microglobulin)
- ERAP1 (endoplasmic reticulum aminopeptidase 1)
- ERAP2 (endoplasmic reticulum aminopeptidase 2)
- HFE (homeostatic iron regulator)
- HLA-A (major histocompatibility complex, class I, A)
- HLA-B (major histocompatibility complex, class I, B)
- HLA-C (major histocompatibility complex, class I, C)
- HLA-DRA (major histocompatibility complex, class II, DR alpha)
- HLA-DRB1 (major histocompatibility complex, class II, DR beta 1)
- HLA-E (major histocompatibility complex, class I, E)
- HLA-F (major histocompatibility complex, class I, F)
- HLA-G (major histocompatibility complex, class I, G)
- IDE (insulin degrading enzyme)
- RAET1E (retinoic acid early transcript 1E)
- RAET1G (retinoic acid early transcript 1G)
- RAET1L (retinoic acid early transcript 1L)
- TAP1 (transporter 1, ATP binding cassette subfamily B member)
- TAP2 (transporter 2, ATP binding cassette subfamily B member)
- ULBP1 (UL16 binding protein 1)
- ULBP2 (UL16 binding protein 2)
- ULBP3 (UL16 binding protein 3)
